Gene set: Retrosplenial area, ventral part, layer 1
Species: Mus musculus
Database: Enrichr library Allen Brain Atlas
Set type: genes expressed above or below the brain average in a brain structure
Resource: http://www.brain-map.org/

Up-regulated or higher (301):
Zfp593, Meox2, Rhoc, Foxd4, C6ORF118, Pjvk, Dennd4c, Pebp4, Cxcl2, Zic5, Fshr, Klrd1, Dcstamp, Fermt2, Pcdha2, Atoh8, Myl2, Clec5a, Hemgn, Cdkl4, Sult6b1, Id1, CYP2C9, LOC101928761, Hsd11b1,
Gjb3, Erg, Btc, Arrdc5, Cib1, Klkb1, Pkd2l2, Zcchc24, Tes, Or1d2, Nhej1, Gpat3, Fbxl13, C2cd4c, Wdr86, Or4n5, Pygm, Rdm1, Agmo, Scnn1a, Nrm, Cdh1, Kdm4d, Noto, Smarca4,
Or9a2, Npnt, Fgf23, Pcdh9, Serpinb2, Abcb7, Pcsk1, Nsun6, Fzd10, Serpinb12, Odam, Lman1l, Wdfy4, Fmn1, Iqgap1, Cfi, Ccdc18, Ankrd29, Wnt3a, Adamts3, C11ORF65, Lcn2, Gnat2, C1ORF52, TAS2R10,
Ino80d, GZMH, Naf1, Pold4, Sox14, Myo1h, Tox, Cenpk, Hpdl, Il20rb, Hscb, OR13C8, Tnfrsf13c, OR7C1, Nherf4, Lefty2, Ccr8, Ptger3, Tmem236, Ambn, Cd3g, Dmrtb1, Cenpp, Otop1, Cox18,
Zyg11a, Pcdha6, Rs1, Pate2, Anxa1, Gnpda2, SLCO6A1, Npm3, Cbfa2t3, Slc6a18, Mei4, Tktl2, Kif15, Pi4k2b, Pcdha1, Pole, Slc15a3, Slc11a1, Rnf144a, Cib3, Fzd6, Six5, Eda2r, Zpbp, Spag6,
Dkkl1, Pm20d2, Cdk15, C4ORF36, Vmo1, OR2T8, Gab2, Tnfrsf11a, Gpr33, Hs6st3, Zbtb7b, Ctla4, Pyroxd2, Ccl17, Igsf1, Casq1, Zfp74, Tbx22, C16ORF78, Parvb, Igdcc3, Thada, C11ORF88, Hnf1a, Krtap15-1,
Gc, Gins2, Angpt4, Snai3, Fam3b, Ppy, Krt32, Tinag, Zfpm2, Asb1, Tmem39a, Irgc, Ddo, Itga1, Dnase1, Adgrf4, Adcy8, Il7, Or6s1, Ppwd1, Trpm6, Gnb1l, ZNF175, Gabrr1, Slc25a43,
Inhbe, Pigl, C9ORF85, Tmtc4, Crygd, Trp53i13, Zfp667, Lamc2, Pawr, Adh4, Plekhh2, Hyal4, Gdpd3, Pigc, Alas2, Zfp647, Slf1, Ntsr2, Col6a6, Znrf4, C17ORF53, Nek8, Nsl1, Icam1, Cecr2,
ZNF616, Ppp1r3d, Padi2, Nudt17, Bpifb2, Tex11, Cacna1s, Marchf9, Il20ra, Mex3c, Rab33a, Mmp14, C17ORF75, Mtus2, Or6n1, Slc67a1, Hpgd, Scn9a, Dlx4, CXORF65, Slc35d1, Neurl2, Ppp1r3a, Mall, Ptpn14,
Cd36, Prss37, Cutc, Opn1mw, Minpp1, Arhgap29, Cd84, Tnn, Pnlip, Cldn7, Rbm6, Rgs13, Septin1, Cacna2d4, Mcat, Tmed1, Lrrk1, Oplah, Nccrp1, LOC100129924, Fancc, Il4i1, Kremen2, Icam2, Cxcl14,
Nat8, Lims2, Fignl1, Scgb1a1, Dtl, Slc6a19, Acrv1, Tceanc, Ddb2, Kcng2, Pygl, Wbp2nl, Slc41a2, Ppp1r27, Tlcd2, Cd48, Scarf1, Abcb4, Ddx11, Gata6, Kbtbd12, ZNF91, Mmgt1, Traf3ip2, Arap1,
Bloc1s3, LOC102723903, Tmem44, Ascl2, Klrg1, Spopl, Or52h1, Nmu, Or52d1, Spaca7, Ptprh, Sim1, Osbpl1a, Gpr55, Rhcg, Asb9, Cldn2, Wnt10a, Plac8l1, Spo11, Gpx1, Ccl25, Chsy3, Dpy19l2, Acmsd,
Ppig

Down-regulated or lower (300):
Abraxas2, Acads, Ache, Acsf3, Akap6, Akap8, Aktip, Alg2, Anln, Ap1m1, Ap3s1, Hap1, Apoe, Apom, Arhgap22, Arhgap36, Arhgdia, Arid1a, Arl10, Arl4a, Arl5a, Arl8a, Ascc2, Asl, B3gnt8,
B4galt5, Bag2, Bahcc1, Bcap31, Bcl7c, Bfar, C10ORF35, C11ORF53, C14ORF37, C16ORF92, C17ORF49, C17ORF70, C18ORF21, C19ORF47, C20ORF27, C3ORF38, Calb2, Cant1, Capn7, Capza1, Carhsp1, Caskin1, Caskin2, Cbx5, Ccdc85a,
Ccna2, Ccrl2, Cd2bp2, Cd8b1, Cdc34, Cdc42ep1, Cdo1, Cep170, Chrnb2, Clcn5, Cnnm3, Cntfr, Col11a1, Col4a1, Col4a2, Cops8, Corin, Cpsf3, Crot, Csdc2, Ctnnbip1, Cyp51, Dad1, Dbnl, Dennd5a,
Dhcr7, Dhrs7, Dlk1, Dnaja4, Dnajb4, Dnajc15, Dpf2, Dsc2, Dut, Dyrk1a, Ece2, Eef1a2, Eif2ak4, Eif3a, Endod1, Ensa, Entpd6, Ephb1, Eps15l1, Ercc4, Erh, Fam120b, FAM127C, Fam162a, Fam199x,
Fbrs, Fbxl4, Fdps, Fetub, Fhl1, Fnbp1, Fndc3a, Frmd4a, Fzd8, G3bp2, Gabrq, Galnt11, Gan, Gfi1b, Gjb1, Glo1, Gmps, Gng11, Gpc1, Gphn, Gpr85, Grb10, Gtf2h2, Guca1b, Hdac2,
Hint2, Hip1, Hpcal1, Hsd17b13, Htr1b, Id4, Ilkap, Inpp5f, Ipo13, Itsn1, Jam2, Jaml, Jkamp, Jund, Kcnk13, Kctd9, Khk, KIAA0895, Kif26b, Kifc1, Kin, Klhl5, L2hgdh, Larp1, Lcmt1,
Ldhd, Ldlrap1, Lgals8, Lig1, Lime1, Limk2, Lpin1, Magel2, Map2k3, Mcee, Mecp2, Mesd, Metap1d, Mettl6, Morf4l1, Mrpl39, Mrps12, Mrps22, Msl1, Myh11, Nab1, Nat10, Ncam1, Ncstn, Ndufb10,
Negr1, Nfkbie, Nicn1, Nol11, Nol12, Nsfl1c, Nsun5, Nudt1, Nxph4, Opa1, Osgin1, Ostc, Otol1, P4ha2, Pak3, Pcdh17, Pcf11, Pcsk1n, Pctp, Pdgfa, Peg10, Pfdn1, Pglyrp2, Phkb, Phospho2,
Plaat3, Plaat5, Pnpla6, Poc5, Polr3c, Ppa1, Prkcsh, Prmt1, Prmt2, Proz, Ptdss2, Ptgr2, Radil, Ranbp10, Rbm19, Rbms3, Rcbtb2, Rec8, Ret, Rfk, Rgs10, Rimkla, Rin2, Rpl35a, Rpn2,
Rps12, Rps13, Rps19, Rps6kl1, Rsrc1, S100b, S100pbp, Scg5, Sdf2, Setd5, Sf3a1, Sfrp2, Slc25a10, Slc41a3, Slc45a3, Slc6a11, Slc9a6, Slc9a7, Smurf1, Snrnp27, Snx20, Sos2, Spag1, Sptlc1, Sptlc2,
Srp72, Srsf11, Ssr4, Stc1, Syt4, Tead2, Tfcp2, Th, Thoc3, Thra, Timm8b, Tmem163, Tmem186, Tmem35a, Tmem9, Tmem91, Tmie, Lcp1, Tppp3, Trappc2l, Trh, Trim24, Trmt5, Tubb4a, Tulp4,
Txn1, Tyms, UGT1A3, Usp48, Utp6, Vat1, Vcp, Vps37b, Vps37c, Vps72, Wdr11, Wdr6, Wdr7, Wnt4, Zbtb20, Zcchc12, Zdhhc20, Zfp423, Zfp598, Zmat5, Zmpste24, ZNF773, Zscan21, Zyx, Zzz3
